Organism: Mus musculus
Source: Alliance of Genome Resources curated wild-type expression
Aspect: anatomical structure

Genes expressed here (2):
- Tshz1 (teashirt zinc finger family member 1): (TS19, RNA in situ) PMID:11668608
- Msx1 (msh homeobox 1): (TS19, RNA in situ) PMID:8861098

Structure: auditory hillocks
Identifier: EMAPA:17280
Parent terms: part of outer ear
